Organism: Saccharomyces cerevisiae S288C
Source: Gene Ontology annotations
Aspect: cellular component
Evidence codes: IDA direct assay

Genes annotated directly (5):
- SHE1 (She1p): located in, IDA PMID:17634282
- EMG1 (18S rRNA pseudouridine methyltransferase): located in, IDA PMID:11935223
- KIP3 (tubulin-dependent ATPase KIP3): located in, IDA PMID:9693366
- ISW2 (DNA translocase): located in, IDA PMID:10620773
- ASE1 (Ase1p): located in, IDA PMID:7559759

GO term: nuclear microtubule
Any microtubule in the nucleus of a cell.
Identifier: GO:0005880
Parent terms: is a microtubule; part of nucleus
